Organism: Mus musculus
Source: TransmiR v3, ChIP-seq

Level 1: binding at a predicted promoter (60):
- mmu-mir-92a-2
- mmu-mir-363
- mmu-mir-8107
- mmu-mir-681
- mmu-mir-1668
- mmu-mir-7070
- mmu-mir-7672
- mmu-mir-7063
- mmu-mir-12196
- mmu-mir-3057
- mmu-mir-3961
- mmu-mir-3473b
- mmu-mir-7a-2
- mmu-mir-344d-2
- mmu-mir-5118
- mmu-mir-698
- mmu-mir-18b
- mmu-mir-20b
- mmu-mir-12203
- mmu-mir-129-2
- mmu-mir-101c
- mmu-mir-7011
- mmu-mir-5119
- mmu-mir-7655
- mmu-let-7c-2
- mmu-mir-30c-1
- mmu-mir-3960
- mmu-mir-6920
- mmu-mir-2861
- mmu-mir-7669
- mmu-mir-6994
- mmu-mir-7646
- mmu-mir-1927
- mmu-mir-5124a
- mmu-let-7b
- mmu-mir-7678
- mmu-mir-30e
- mmu-mir-7018
- mmu-mir-5104b
- mmu-mir-190b
- mmu-mir-3095
- mmu-mir-7042
- mmu-mir-670
- mmu-mir-219b
- mmu-mir-7650
- mmu-mir-7013
- mmu-mir-19b-2
- mmu-mir-7687
- mmu-mir-12206
- mmu-mir-6900
- mmu-mir-135b
- mmu-mir-7087
- mmu-mir-3473d
- mmu-mir-344d-1
- mmu-mir-6957
- mmu-mir-344-2
- mmu-mir-6236
- mmu-mir-12198
- mmu-mir-1896
- mmu-mir-124b

Level 2: binding at a promoter supported by high-throughput data (1):
mmu-mir-6943

Transcription factor: Duxbl1 (double homeobox B-like 1)
